Organism: Homo sapiens
Source: Harmonizome dataset PFOCR Pathway Figure Associations 2024
Set type: pathway
Association: protein-pathway associations extracted from figures in published literature
Measurement: association by literature curation

Genes (16):
INCENP, E2F4, MRPS15, ID4, RNF157, SMAD2, LATS2, BACE2, GJD3, TGFBR1, PTMA, SMAD3, WTIP, ID2, ID3, SMAD4

Set: PMC10527059__F4
Predicted function of miRNAs interacting with circPSEN1s is summarized in this picture (Pathway Figure Optical Character Recognition, )
Study: PMC10527059
Link: https://pfocr.wikipathways.org/figures/PMC10527059__F4.html
